ZGPAT (zinc finger CCCH-type and G-patch domain containing)
Homo sapiens, ChEA3 tissue library, prostate

Content: genes co-expressed with the factor in samples of this tissue

Co-expressed genes (300):
AP5B1 CELSR1 PLXNA1 MAGED4 DPP9 HES7 SNHG32 RP11-249L21.4 LIME1 CUEDC1 RBMX SPPL2B DGCR8 TRO FCGR2A CTC1 GOLGA6L17P RFX1 SCAND3 ARHGEF18 DNAJC5 RP11-514O12.4 OGFR POLG SERBP1P1
NPM1P14 CSKMT TMEM107 CLIC4P1 TMEM86B LAMA5 RP11-701H24.9 PDXK RABGGTB SBF1 PNPLA6 TYK2 WAS RP11-345J4.3 LEMD2 RAPGEF1 JKAMP CTD-3148I10.9 INTS1 MIGA2 PNLIP RP11-490H24.5 UST NDUFS7 CLDN9
ATG2A ERLN UBAP2 TEPSIN HINT3 NOP56 PPP6R1 BLTP3A ARFGAP1 PPP1R37 CPA1 ZNRF2P1 MGAT4B NTN1 ZNF853 PCNX3 CHPF2 SNX8 HGS LRP5 SHLD2P3 EXTL3 EPS8L2 NEK8 TUBBP2
FTH1P21 CH17-296N19.1 FSD2 NIBAN2 CH507-9B2.1 SCAF1 ZNF579 PIGY USF2 TCAF1P1 KRT18P64 ANO8 TLE2 AC115617.2 SCRIB ADCY3 AGRN PITPNM1 C19orf48P ABHD13 ZNF787 MBTPS1 RP11-385M4.3 RPL7P9 CCNL1
SETP5 CH507-42P11.1 CIC RPL21P12 ZNF75A ZNF736P8Y U91328.2 MTND6P2 AC097533.1 RPL7AP14 TAF1D RSL24D1P1 ANKRD9 PAICSP4 LRWD1 RP11-1094M14.7 RHOQP2 DAB2IP EIF1AXP2 RPL37P2 CASKIN2 MEGF8 ANAPC2 ITGB1BP2 SPDYE22P
IL6STP1 LMF2 ASXL1 AP2A1 RPTOR RTEL1 CACTIN FTLP3 INPP5E POFUT2 NPEPL1 RP11-1217F2.9 SNAPC4 SLC66A2 ATXN7L3 LHB RP11-302B13.5 CEBPB SLC4A11 RANBP1 MMP14 MAPK7 ZNF322P1 FCGBP RABL6
VARS2 FAAP100 ZNF512B MED25 HELZ2 PNRC2P1 TPMTP1 RETN DDX39B CAPN1 KLF13 RPS6KA4 IKBKG KRT18P62 CTSZ MTND4LP30 RP11-20I23.3 KMT5C RP4-575N6.2 SCRN2 RP11-403B2.3 TMEM259 DUXA SMG5 ERF
ANKK1 ARHGEF1 NDOR1 ZNF865 ZFYVE19 CDK9 POM121B MTSS2 AQP4 FBXL19 CEP170B RP1-102E24.1 TOP3B ABL1 CARD19 ARHGAP23 RAD51L3-RFFL DHX34 SLC25A52 LRFN4 TPD52L2 CDKN2A RNF31 DUS3L EVI5L
REXO1 RPL23A NOP58 CDS2 PPP1R26 NAGS STARD3 KDM5C EPHB4 IL4I1 NELFB WBP1L COL7A1 CCDC134 AKAP17A ABC13-47656900H15.1 DCAF15 NDST1 ARAP1 KRABD3 TOR4A TMEM94 AC037459.4 DYNC2I2 ZNF219
GTPBP3 MST1R PLEKHH3 EHD2 TTC7A C10orf62 BMP1 CD300LF MYO9B CSNK1G2 LGALS2 BORCS6 RP11-347C12.3 HOXB6 FZR1 AGPAT2 RP5-875O13.7 S1PR5 VSIG4 EVPL GTPBP6 SLC2A4RG GMEB2 MGAT1 CYP2D7
IRF3 RP11-1099M24.7 MICALL1 DAPK3 ITPR3 TP53I13 FBXW5 PRRG2 NBEAL2 GSDMD PLCB3 ELL2P1 MOGS RP11-524L6.2 ANKS6 PFKL MINK1 STX10 NACC2 LY6E RCE1 MAP3K11 JADE2 CC2D1A RAVER1
CTC-441N14.4 PMS2P4 QTRT1 AL590762.11 TRIM65 RP1-4G17.5 DKC1 KRT89P GIPC1 TCIRG1 GRN HLA-DOB KLHL36 MEX3D TRIP10 CCDC61 ULK1 PPP2R3B RPAP1 EDC4 ABCA7 BCL9L MAFK KIF1C CELP
